Organism: Homo sapiens
Source: miEAA, GO Annotations indirect mature

microRNAs (112):
hsa-let-7c-5p, hsa-miR-1-3p, hsa-miR-100-5p, hsa-miR-106a-3p, hsa-miR-106a-5p, hsa-miR-106b-5p, hsa-miR-10a-5p, hsa-miR-1227-5p, hsa-miR-1276, hsa-miR-1277-5p, hsa-miR-1285-3p, hsa-miR-1287-5p, hsa-miR-130a-3p, hsa-miR-130b-3p, hsa-miR-133a-5p, hsa-miR-146a-5p, hsa-miR-148b-5p, hsa-miR-17-5p, hsa-miR-181b-5p, hsa-miR-185-5p, hsa-miR-18a-3p, hsa-miR-18a-5p, hsa-miR-190a-3p, hsa-miR-2054, hsa-miR-20a-5p,
hsa-miR-20b-5p, hsa-miR-221-3p, hsa-miR-23b-3p, hsa-miR-24-3p, hsa-miR-2467-3p, hsa-miR-2681-5p, hsa-miR-26a-5p, hsa-miR-26b-5p, hsa-miR-296-3p, hsa-miR-301a-3p, hsa-miR-301b-3p, hsa-miR-30b-5p, hsa-miR-30c-5p, hsa-miR-3187-5p, hsa-miR-320a-3p, hsa-miR-320b, hsa-miR-324-3p, hsa-miR-365a-3p, hsa-miR-365b-3p, hsa-miR-3666, hsa-miR-3678-3p, hsa-miR-378a-3p, hsa-miR-382-5p, hsa-miR-4259, hsa-miR-4260,
hsa-miR-4263, hsa-miR-4295, hsa-miR-4311, hsa-miR-4486, hsa-miR-450a-1-3p, hsa-miR-454-3p, hsa-miR-4649-3p, hsa-miR-4649-5p, hsa-miR-4671-3p, hsa-miR-4722-5p, hsa-miR-4724-5p, hsa-miR-4738-3p, hsa-miR-4756-3p, hsa-miR-4768-3p, hsa-miR-4793-3p, hsa-miR-4797-5p, hsa-miR-4799-5p, hsa-miR-484, hsa-miR-486-3p, hsa-miR-488-3p, hsa-miR-495-5p, hsa-miR-5011-5p, hsa-miR-508-5p, hsa-miR-510-3p, hsa-miR-5189-5p,
hsa-miR-519a-3p, hsa-miR-519b-3p, hsa-miR-519c-3p, hsa-miR-519d-3p, hsa-miR-526b-3p, hsa-miR-5681a, hsa-miR-5690, hsa-miR-576-5p, hsa-miR-578, hsa-miR-583, hsa-miR-612, hsa-miR-615-3p, hsa-miR-643, hsa-miR-651-3p, hsa-miR-6512-3p, hsa-miR-653-3p, hsa-miR-653-5p, hsa-miR-661, hsa-miR-665, hsa-miR-6716-5p, hsa-miR-6720-5p, hsa-miR-6729-5p, hsa-miR-6730-5p, hsa-miR-6849-3p, hsa-miR-6860,
hsa-miR-6884-3p, hsa-miR-6885-3p, hsa-miR-7160-5p, hsa-miR-760, hsa-miR-766-3p, hsa-miR-769-3p, hsa-miR-7703, hsa-miR-877-5p, hsa-miR-92a-1-5p, hsa-miR-93-5p, hsa-miR-939-3p, hsa-miR-99a-5p

microRNA set: modification-dependent protein catabolic process (GO:0019941)
